Gene list: Positive Regulation of Muscle Hypertrophy (GO:0014742)
Species: Homo sapiens
Database: Enrichr library GO Biological Process 2026
Set type: genes annotated to a Gene Ontology biological process
Resource: http://www.geneontology.org/

Genes (20):
AGT HAND2 ROCK1 ADRA1B MTPN IGF1 CAMK2D IL6ST MYMK MEF2A NR4A3 ARRB2 ROCK2 PRKCA PDE9A BMP10 EDN1 PARP1 ADRA1A SLC9A1
